Organism: Pseudomonas aeruginosa PAO1
Source: Gene Ontology annotations
Aspect: molecular function
Evidence codes: IEA electronic annotation

Genes annotated directly (1):
- davD: enables, IEA

GO term: succinate-semialdehyde dehydrogenase [NAD(P)+] activity
Catalysis of the reaction: succinate semialdehyde + NAD(P)+ + H2O = succinate + NAD(P)H + H+.
Identifier: GO:0009013
Parent terms: is a oxidoreductase activity, acting on the aldehyde or oxo group of donors, NAD or NADP as acceptor
Child terms with annotated genes: succinate-semialdehyde dehydrogenase (NAD+) activity (1)
